# PMC12079334-ADVS-12-2501734-s002.pdf-130-ENSG00000123411_IKZF4

Organism: Homo sapiens
Source: Harmonizome dataset Rummagene Transcription Factor Associations 2026
Set type: transcription factor
Association: gene-transcription factor associations from automated text-mining of biomedical literature
Measurement: association by text-mining

Genes (60):
TSFM, ERBB3, PAN2, HSD17B6, ATP23, ARHGEF25, MYL6B, TSPAN31, LRP1, MARS1, NXPH4, ANKRD52, CNPY2, COQ10A, MYL6, STAC3, B4GALNT1, RBMS2, PIP4K2C, SHMT2, STAT6, OS9, DCTN2, ATP5F1B, DTX3,
PTGES3, CDK4, DDIT3, CS, R3HDM2, BAZ2A, LRIG3, COXFA4L2, NACA, NAB2, RNF41, USP15, SMARCC2, ZBTB39, TIMELESS, MON2, PRIM1, AGAP2, EEF1AKMT3, STAT2, CTDSP2, MARCHF9, CYP27B1, ZC3H10, GLS2,
SLC16A7, SPRYD4, METTL1, RPL41, RPS26, NEMP1, ESYT1, PA2G4, NABP2, MBD6

Study: PMC12079334
